Organism: Homo sapiens
Source: Enrichr library Jensen DISEASES
Set type: genes associated with a disease
Resource: http://diseases.jensenlab.org/

Genes (74):
- CRYAB (crystallin alpha B)
- SRD5A3 (steroid 5 alpha-reductase 3)
- FTL (ferritin light chain)
- EPG5 (ectopic P-granules 5 autophagy tethering factor)
- CHMP4B (charged multivesicular body protein 4B)
- CRYGD (crystallin gamma D)
- FYCO1 (FYVE and coiled-coil domain autophagy adaptor 1)
- EPHA2 (EPH receptor A2)
- GNPAT (glyceronephosphate O-acyltransferase)
- MYH9 (myosin heavy chain 9)
- VIM (vimentin)
- MAF (MAF bZIP transcription factor)
- VSX2 (visual system homeobox 2)
- GALK1 (galactokinase 1)
- PITX3 (paired like homeodomain 3)
- ABHD12 (abhydrolase domain containing 12, lysophospholipase)
- SLC33A1 (solute carrier family 33 member 1)
- SLC16A12 (solute carrier family 16 member 12)
- SIX6 (SIX homeobox 6)
- CTDP1 (CTD phosphatase 1)
- AGPS (alkylglycerone phosphate synthase)
- LSS (lanosterol synthase)
- PEX7 (peroxisomal biogenesis factor 7)
- GJA8 (gap junction protein alpha 8)
- ERCC1 (ERCC excision repair 1, endonuclease non-catalytic subunit)
- DMPK (DM1 protein kinase)
- CRYGS (crystallin gamma S)
- SLC2A1 (solute carrier family 2 member 1)
- GCNT2 (glucosaminyl (N-acetyl) transferase 2 (I blood group))
- BFSP1 (beaded filament structural protein 1)
- CRYBB1 (crystallin beta B1)
- UNC45B (unc-45 myosin chaperone B)
- LIM2 (lens intrinsic membrane protein 2)
- ERCC2 (ERCC excision repair 2, TFIIH core complex helicase subunit)
- CRYBB3 (crystallin beta B3)
- GJA1 (gap junction protein alpha 1)
- CRYBB2 (crystallin beta B2)
- BFSP2 (beaded filament structural protein 2)
- CRYBA4 (crystallin beta A4)
- HMX1 (H6 family homeobox 1)
- NHS (NHS actin remodeling regulator)
- PHYH (phytanoyl-CoA 2-hydroxylase)
- ABHD5 (abhydrolase domain containing 5, lysophosphatidic acid acyltransferase)
- CRYBA2 (crystallin beta A2)
- MT-CYB (mitochondrially encoded cytochrome b)
- ERCC6 (ERCC excision repair 6, chromatin remodeling factor)
- MSMO1 (methylsterol monooxygenase 1)
- CRYBA1 (crystallin beta A1)
- VCAN (versican)
- RAB3GAP2 (RAB3 GTPase activating non-catalytic protein subunit 2)
- CLPB (ClpB family mitochondrial disaggregase)
- OCRL (OCRL inositol polyphosphate-5-phosphatase)
- GALT (galactose-1-phosphate uridylyltransferase)
- MIP (major intrinsic protein of lens fiber)
- COL2A1 (collagen type II alpha 1 chain)
- HYCC1 (hyccin PI4KA lipid kinase complex subunit 1)
- GFER (growth factor, augmenter of liver regeneration)
- WFS1 (wolframin ER transmembrane glycoprotein)
- IARS2 (isoleucyl-tRNA synthetase 2, mitochondrial)
- COL11A1 (collagen type XI alpha 1 chain)
- CRYAA (crystallin alpha A)
- CRYGC (crystallin gamma C)
- EBP (EBP cholestenol delta-isomerase)
- KCNJ13 (potassium inwardly rectifying channel subfamily J member 13)
- CRYGB (crystallin gamma B)
- MVK (mevalonate kinase)
- LONP1 (lon peptidase 1, mitochondrial)
- RDH11 (retinol dehydrogenase 11)
- SIPA1L3 (signal induced proliferation associated 1 like 3)
- GJA3 (gap junction protein alpha 3)
- AGK (acylglycerol kinase)
- OPA3 (outer mitochondrial membrane lipid metabolism regulator OPA3)
- CYP27A1 (cytochrome P450 family 27 subfamily A member 1)
- HSF4 (heat shock transcription factor 4)

Gene set: Cataract
